microRNA set: regulation of toll-like receptor signaling pathway (GO:0034121)
Species: Homo sapiens
Database: miEAA, GO Annotations mature

microRNAs (1):
hsa-miR-146a-5p
